# virion assembly

Organism: Bos taurus
Source: Gene Ontology annotations
Aspect: biological process
Evidence codes: IEA electronic annotation

A late phase of the viral life cycle during which all the components necessary for the formation of a mature virion collect at a particular site in the cell and the basic structure of the virus particle is formed.

Genes annotated directly: involved in, IEA (6):
- APOE (apolipoprotein E)
- BICD1 (BICD cargo adaptor 1)
- LOC112443502 (uncharacterized LOC112443502)
- RAB1A (RAB1A, member RAS oncogene family)
- TBC1D20 (TBC1 domain family member 20)
- USP6NL (USP6 N-terminal like)

Further genes annotated to more specific terms (15):
- CHMP1B (charged multivesicular body protein 1B)
- CHMP5 (charged multivesicular body protein 5)
- CHMP4C (charged multivesicular body protein 4C)
- CHMP4A (charged multivesicular body protein 4A)
- LOC786363 (tumor susceptibility gene 101 protein)
- CHMP6 (charged multivesicular body protein 6)
- CHMP3 (charged multivesicular body protein 3)
- VPS4B (vacuolar protein sorting 4 homolog B)
- VPS37B (VPS37B subunit of ESCRT-I)
- VPS4A (vacuolar protein sorting 4 homolog A)
- DDX6 (DEAD-box helicase 6)
- MVB12B (multivesicular body subunit 12B)
- VPS37C (VPS37C subunit of ESCRT-I)
- MVB12A (multivesicular body subunit 12A)
- LRSAM1 (leucine rich repeat and sterile alpha motif containing 1)

Identifier: GO:0019068
Synonyms: viral assembly; viral particle assembly; virion assembly and maintenance; virion organization; virus assembly; virus particle assembly
Parent terms: is a viral process; part of viral life cycle
Child terms with annotated genes: viral genome packaging (1); viral budding (14)
